Amiodarone Action Pathway
Homo sapiens, PathWhiz, Enrichment Map gene sets

Identifier: PW000642

Genes (56):
- TPM2 (tropomyosin 2)
- UQCR11 (ubiquinol-cytochrome c reductase, complex III subunit XI)
- ALG10B (ALG10 alpha-1,2-glucosyltransferase B)
- KCNIP2 (potassium voltage-gated channel interacting protein 2)
- CACNA1H (calcium voltage-gated channel subunit alpha1 H)
- SNTB1 (syntrophin beta 1)
- ATP1A2 (ATPase Na+/K+ transporting subunit alpha 2)
- PRKAR1B (protein kinase cAMP-dependent type I regulatory subunit beta)
- KCNK1 (potassium two pore domain channel subfamily K member 1)
- HCN4 (hyperpolarization activated cyclic nucleotide gated potassium channel 4)
- ADRB1 (adrenoceptor beta 1)
- KCNQ1 (potassium voltage-gated channel subfamily Q member 1)
- KCNE2 (potassium voltage-gated channel subfamily E regulatory subunit 2)
- PRKAR1A (protein kinase cAMP-dependent type I regulatory subunit alpha)
- ATP2A2 (ATPase sarcoplasmic/endoplasmic reticulum Ca2+ transporting 2)
- CACNA1G (calcium voltage-gated channel subunit alpha1 G)
- KCNJ2 (potassium inwardly rectifying channel subfamily J member 2)
- KCND3 (potassium voltage-gated channel subfamily D member 3)
- ATP1A1 (ATPase Na+/K+ transporting subunit alpha 1)
- KCNJ5 (potassium inwardly rectifying channel subfamily J member 5)
- PLN (phospholamban)
- CACNA1C (calcium voltage-gated channel subunit alpha1 C)
- KCNJ11 (potassium inwardly rectifying channel subfamily J member 11)
- ATP1A3 (ATPase Na+/K+ transporting subunit alpha 3)
- CACNA2D2 (calcium voltage-gated channel auxiliary subunit alpha2delta 2)
- DLG1 (discs large MAGUK scaffold protein 1)
- KCNJ4 (potassium inwardly rectifying channel subfamily J member 4)
- PRKACG (protein kinase cAMP-activated catalytic subunit gamma)
- KCNA5 (potassium voltage-gated channel subfamily A member 5)
- ATP1B4 (ATPase Na+/K+ transporting family member beta 4)
- FXYD2 (FXYD domain containing ion transport regulator 2)
- ATP1B1 (ATPase Na+/K+ transporting subunit beta 1)
- ATP1A4 (ATPase Na+/K+ transporting subunit alpha 4)
- KCNJ8 (potassium inwardly rectifying channel subfamily J member 8)
- CHRM2 (cholinergic receptor muscarinic 2)
- SCN5A (sodium voltage-gated channel alpha subunit 5)
- ABCC8 (ATP binding cassette subfamily C member 8)
- SNTB2 (syntrophin beta 2)
- SLC8A1 (solute carrier family 8 member A1)
- PRKACB (protein kinase cAMP-activated catalytic subunit beta)
- SNTA1 (syntrophin alpha 1)
- ATP1B3 (ATPase Na+/K+ transporting subunit beta 3)
- ABCC9 (ATP binding cassette subfamily C member 9)
- PRKACA (protein kinase cAMP-activated catalytic subunit alpha)
- PRKAR2B (protein kinase cAMP-dependent type II regulatory subunit beta)
- SLC9A1 (solute carrier family 9 member A1)
- KCNJ3 (potassium inwardly rectifying channel subfamily J member 3)
- PRKAR2A (protein kinase cAMP-dependent type II regulatory subunit alpha)
- CACNB1 (calcium voltage-gated channel auxiliary subunit beta 1)
- MCU (mitochondrial calcium uniporter)
- TPM1 (tropomyosin 1)
- KCNE1 (potassium voltage-gated channel subfamily E regulatory subunit 1)
- ATP1B2 (ATPase Na+/K+ transporting subunit beta 2)
- RYR2 (ryanodine receptor 2)
- GNAS (GNAS complex locus)
- KCNH2 (potassium voltage-gated channel subfamily H member 2)
